# lipoxygenase pathway

Organism: Mus musculus
Source: Gene Ontology annotations
Aspect: biological process
Evidence codes: IBA biological aspect of ancestor; IDA direct assay; IEA electronic annotation; IMP mutant phenotype; ISO sequence orthology; ISS sequence or structural similarity

The chemical reactions and pathways by which an unsaturated fatty acid (such as arachidonic acid or linolenic acid) is converted to other compounds, and in which the first step is hydroperoxide formation catalyzed by lipoxygenase.

Genes annotated directly (11):
- Alox12 (arachidonate 12-lipoxygenase): involved in, IDA PMID:8188678; IMP PMID:9501222; IBA; ISO; 1 more
- Alox12b (arachidonate 12-lipoxygenase, 12R type): involved in, ISS; IBA; IEA; ISO
- Alox12e (arachidonate lipoxygenase, epidermal): involved in, IMP PMID:8798535; IBA; ISO; IEA
- Alox15 (arachidonate 15-lipoxygenase): involved in, IDA PMID:8188678; IMP PMID:8798642; IBA; ISO; 1 more
- Alox5 (arachidonate 5-lipoxygenase): involved in, IBA
- Alox5ap (arachidonate 5-lipoxygenase activating protein): involved in, ISO
- Alox8 (arachidonate 8-lipoxygenase): involved in, IDA PMID:9305900; IBA; ISO
- Aloxe3 (arachidonate lipoxygenase 3): involved in, ISS; IBA; IEA; ISO
- Gpx1 (glutathione peroxidase 1): involved in, ISS; IEA; ISO
- Gpx4 (glutathione peroxidase 4): involved in, ISS; IBA; IEA; ISO
- Pla2g3 (phospholipase A2, group III): acts upstream of or within, IMP (occurs in spermatid) PMID:20424323

Identifier: GO:0019372
Parent terms: is a fatty acid metabolic process; is a icosanoid metabolic process
